Organism: Homo sapiens
Source: Harmonizome dataset HMDB Metabolites of Enzymes
Set type: metabolite
Association: protein-metabolite associations by manual literature curation
Measurement: association by literature curation

Genes (34):
- APOA1 (apolipoprotein A1)
- APOA4 (apolipoprotein A4)
- APOA5 (apolipoprotein A5)
- APOB (apolipoprotein B)
- APOC3 (apolipoprotein C3)
- APOE (apolipoprotein E)
- CD36 (CD36 molecule (CD36 blood group))
- CEL (carboxyl ester lipase)
- CES1 (carboxylesterase 1)
- CETP (cholesteryl ester transfer protein)
- CPT1A (carnitine palmitoyltransferase 1A)
- CPT1B (carnitine palmitoyltransferase 1B)
- CPT2 (carnitine palmitoyltransferase 2)
- DGAT1 (diacylglycerol O-acyltransferase 1)
- DGAT2 (diacylglycerol O-acyltransferase 2)
- LIPA (lipase A, lysosomal acid type)
- LIPC (lipase C, hepatic type)
- LIPE (lipase E, hormone sensitive type)
- LIPF (lipase F, gastric type)
- LIPG (lipase G, endothelial type)
- LPL (lipoprotein lipase)
- MGLL (monoglyceride lipase)
- MOGAT1 (monoacylglycerol O-acyltransferase 1)
- MOGAT2 (monoacylglycerol O-acyltransferase 2)
- MOGAT3 (monoacylglycerol O-acyltransferase 3)
- MTTP (microsomal triglyceride transfer protein)
- P4HB (prolyl 4-hydroxylase subunit beta)
- PLB1 (phospholipase B1)
- PNLIP (pancreatic lipase)
- PNLIPRP1 (pancreatic lipase related protein 1)
- PNLIPRP2 (pancreatic lipase related protein 2 (gene/pseudogene))
- PNPLA3 (patatin like domain 3, 1-acylglycerol-3-phosphate O-acyltransferase)
- PNPLA4 (patatin like domain 4, phospholipase and triacylglycerol lipase)
- SLC27A1 (solute carrier family 27 member 1)

Gene set: TG(24:1(15Z)/22:2(13Z,16Z)/20:2n6)
Link: http://www.hmdb.ca/metabolites/HMDB52240
